Organism: Xenopus laevis
Source: Gene Ontology annotations
Aspect: biological process
Evidence codes: IEA electronic annotation; ISS sequence or structural similarity

Genes annotated directly (2):
- abhd6.L (abhydrolase domain containing 6 L homeolog): acts upstream of or within, ISS; IEA
- abhd6.S (abhydrolase domain containing 6 S homeolog): acts upstream of or within, ISS; IEA

Further genes annotated to more specific terms (3):
- lipe.S (lipase, hormone-sensitive S homeolog)
- lipe.L (lipase, hormone-sensitive L homeolog)
- lpl.S (lipoprotein lipase S homeolog)

GO term: acylglycerol catabolic process
The chemical reactions and pathways resulting in the breakdown of acylglycerol, any mono-, di- or triester of glycerol with (one or more) fatty acids.
Identifier: GO:0046464
Synonyms: acylglycerol breakdown; acylglycerol catabolism; acylglycerol degradation
Parent terms: is a acylglycerol metabolic process; is a neutral lipid catabolic process; is a glycerolipid catabolic process
Child terms with annotated genes: triglyceride catabolic process (3); monoacylglycerol catabolic process (2)
